Organism: Sus scrofa
Source: miEAA, miRBase Seed family mature

microRNAs (1):
- ssc-miR-338

microRNA set: CCAGCAU
